protein tyrosine kinase collagen receptor activity
Caenorhabditis elegans, Gene Ontology annotations

Combining with collagen and transmitting the signal from one side of the membrane to the other to initiate a change in cell activity by catalysis of the reaction: ATP + a protein-L-tyrosine = ADP + a protein-L-tyrosine phosphate.

Identifier: GO:0038062
Synonyms: collagen RTK activity
Parent terms: is a transmembrane receptor protein tyrosine kinase activity; is a collagen receptor activity
Aspect: molecular function
Evidence codes: IBA biological aspect of ancestor

Genes annotated directly (1):
- ddr-2 (Discoidin domain-containing receptor tyrosine kinase B): enables, IBA
